# leukocyte chemotaxis involved in inflammatory response

Organism: Mus musculus
Source: Gene Ontology annotations
Aspect: biological process
Evidence codes: IDA direct assay; IEA electronic annotation; IMP mutant phenotype; ISO sequence orthology; ISS sequence or structural similarity

The movement of an immune cell in response to an external stimulus contributing to an inflammatory response.

Genes annotated directly (8):
- Alox5 (arachidonate 5-lipoxygenase): involved in, ISS; IEA; ISO
- Ffar2 (free fatty acid receptor 2): involved in, IMP PMID:19865172
- Lbp (lipopolysaccharide binding protein): acts upstream of or within, IMP (occurs in peritoneal cavity) PMID:12055258
- Mdk (midkine): involved in, IMP PMID:10683378; IMP PMID:15482347; ISS; IEA; 1 more
- Ninj1 (ninjurin 1): involved in, IDA PMID:24917672; IMP PMID:30510259; ISO
- Ptn (pleiotrophin): involved in, IMP PMID:15482347; IEA
- Slamf1 (signaling lymphocytic activation molecule family member 1): acts upstream of or within, IMP PMID:25799045
- Slamf8 (SLAM family member 8): acts upstream of or within, IMP PMID:25799045

Identifier: GO:0002232
Parent terms: is a leukocyte migration involved in inflammatory response; is a leukocyte chemotaxis
